Cell type: Columnar cell, Esophagus, Esophageal Adenocarcinoma
Species: Mus musculus
Database: CellMarker 2.0
Papers: Reactivation of the Hedgehog pathway in esophageal progenitors turns on an embryonic-like program to initiate columnar metaplasia. Cell stem cell 2021 (PMID 33882290)
Tissue: Esophagus
Condition: Esophageal Adenocarcinoma

Marker genes (6):
- Cldn18 (claudin 18): experiment (PMID 33882290)
- Krt18 (keratin 18): experiment (PMID 33882290)
- Krt7 (keratin 7): experiment (PMID 33882290)
- Krt8 (keratin 8): experiment (PMID 33882290)
- Muc5ac (mucin 5, subtypes A and C, tracheobronchial/gastric): experiment (PMID 33882290)
- Tff1 (trefoil factor 1): experiment (PMID 33882290)
